CRF7 (AT1G22985)
Arabidopsis thaliana, AGRIS AtRegNet

Confirmed direct targets, PMID 25533953 (1):
IRX9
